Organism: Bos taurus
Source: Gene Ontology annotations
Aspect: biological process
Evidence codes: IBA biological aspect of ancestor; IEA electronic annotation; IEP expression pattern; ISS sequence or structural similarity

Genes annotated directly (6):
- APCS (amyloid P component, serum): involved in, IBA
- LBP (lipopolysaccharide binding protein): involved in, IBA; IEA
- LOC514978 (lipopolysaccharide-binding protein): involved in, IBA
- MPTX1 (mucosal pentraxin 1): involved in, IBA
- ITIH4 (inter-alpha-trypsin inhibitor heavy chain 4): involved in, IEP PMID:15213118; IEA
- AHSG (alpha 2-HS glycoprotein): involved in, IEA; ISS; IBA

Genes annotated directly: involved in, IEA (8):
ITIH1, ITIH2, ITIH3, ITIH5, LOC104968478, SAA2, SAA3, SIGIRR

Further genes annotated to more specific terms (2):
IL1B, IL1A

GO term: acute-phase response
An acute inflammatory response that involves non-antibody proteins whose concentrations in the plasma increase in response to infection or injury of homeothermic animals.
Identifier: GO:0006953
Parent terms: is a acute inflammatory response
Child terms with annotated genes: fever generation (2)
